Gene set: FACTOR VII ACTIVITY
Species: Homo sapiens
Database: Enrichr library GWAS Catalog 2025
Set type: genes mapped to variants associated with a trait
Resource: https://www.ebi.ac.uk/gwas

Genes (19):
FSCB REEP3 MS4A6A PROCR MLXIPL GCKR SCN2A CNTN5 HNF4A F7 PRKCQ DSN1 CCDC3 ADH4 DNAJA2 PRTG NAPB XXYLT1 TSKU
